Gene set: Inverted Squamous Cell Papilloma
Species: Homo sapiens
Database: Enrichr library DisGeNET
Set type: genes associated with a disease
Resource: https://www.disgenet.org

Genes (11):
STMN1, MLH1, MSH6, FGFR3, MSX2, FGFR1, TP53, CDKN2A, MT2A, MSH2, SOX2
